Organism: Gallus gallus
Source: Gene Ontology annotations
Aspect: biological process
Evidence codes: IEA electronic annotation

Genes annotated directly (3):
- DLL1 (delta like canonical Notch ligand 1): involved in, IEA
- HEYL (hes related family bHLH transcription factor with YRPW motif like): involved in, IEA
- NOTCH2 (notch 2): involved in, IEA

Further genes annotated to more specific terms (2):
- AQP1 (aquaporin 1)
- PKD1 (polycystin 1, transient receptor potential channel interacting)

GO term: proximal tubule development
The process whose specific outcome is the progression of the proximal tubule over time, from its formation to the mature structure. In mammals, the proximal tubule is a nephron tubule that connects Bowman's capsule to the descending thin limb of the loop of Henle. It has a brush border epithelial morphology.
Identifier: GO:0072014
Parent terms: is a nephron tubule development
Child terms with annotated genes: proximal convoluted tubule development (1); proximal straight tubule development (1); metanephric proximal tubule development (2)
